Disease: Chromophobe renal cell carcinoma
Species: Homo sapiens
Database: Orphanet rare diseases and associated genes
Description: Chromophobe renal cell carcinoma is a rare subtype of renal cell carcinoma, originating from the intercalating cells of the collecting ducts and macroscopically manifesting as a well-circumscribed, highly lobulated, solid tumor that is usually diagnosed at an early stage. It is frequently asymptomatic, or may present with nonspecific symptoms, such as weight loss, fever or fatigue. The classic presentation observed in renal tumors (hematuria, flank pain and palpable mass) is occasionally observed and usually indicates an advanced stage of the disease. It is most frequently sporadic however, several familial cases, associated with Birt-Hogg Dubé syndrome, have been described.
Identifier: ORPHA:319303
Parent terms: is a Renal cell carcinoma

Associated genes (1):
- HNF1A (HNF1 homeobox A): biomarker tested, (not yet assessed) PMID:8620471 PMID:15649945
